# broad foot

Organism: Homo sapiens
Source: Harmonizome dataset HPO Gene-Disease Associations
Set type: phenotype
Association: gene-phenotype associations by mapping disease genes to disease phenotypes
Measurement: association by data aggregation

A foot for which the measured width is above the 95th centile for age; or, a foot that appears disproportionately wide for its length. (Human Phenotype Ontology, HP_0001769)

Genes (38):
AGPAT2 AIP ARL6 BBS1 BBS10 BBS12 BBS2 BBS4 BBS5 BBS7 BBS9 BMPR1B BSCL2 CAV1 CEP290 DYM EZH2 FGD1 FGFR1 FOS GPC3 GPC4 IFT27 LZTFL1 MASP1
MIPOL1 MKKS MKS1 NLRP3 NSD1 PHF6 PHGDH PRKAR1A PSAT1 TRIM32 TTC8 WDPCP XYLT1

Link: http://compbio.charite.de/hpoweb/showterm?id=HP:0001769
